Organism: Homo sapiens
Source: Human Phenotype Ontology gene annotations

Genes in whose patients this phenotype was looked for and not seen (2):
- ANKRD26 (ankyrin repeat domain 26): thrombocytopenia 2 (OMIM:188000, 0/13)
- CYCS (cytochrome c, somatic): thrombocytopenia 4 (OMIM:612004, 0/29)

Further genes annotated to more specific terms (33):
WAS, FLNA, SKIC2, CD36, PRKACG, GNE, LBR, GALE, MYH9, ITGA2B, FLI1, GATA1, GFI1B, GP1BB, COG1, SKIC3, CDC42, FYB1, DIAPH1, SLC35A1, ARPC1B, ABCG8, PTPRJ, TUBA8, ABCG5,
TPM4, ACTN1, TUBB1, TRPM7, ITGB3, GP9, GP1BA, ACTB

Phenotype: Abnormal platelet volume
Anomalous size of platelets. Most normal sized platelets are 1.5 to 3 micrometers in diameter. Large platelets are 4 to 7 micrometers. Giant platelets are larger than 7 micrometers and usually 10 to 20 micrometers.
Identifier: HP:0011876
Parent terms: is a Abnormal platelet morphology
Child terms with annotated genes: Decreased mean platelet volume (4); Increased mean platelet volume (29)
